Carcinoma of Endocrine Gland
Homo sapiens, DisGeNET, all sources

UMLS: C1704374
Class: Neoplastic Process

Score 0.3 or more (15):
- RET (ret proto-oncogene)
- CDKN1B (cyclin dependent kinase inhibitor 1B)
- MAX (MYC associated transcriptional regulator X)
- MEN1 (menin 1)
- PRKAR1A (protein kinase cAMP-dependent type I regulatory subunit alpha)
- PTEN (phosphatase and tensin homolog)
- SDHB (succinate dehydrogenase complex iron sulfur subunit B)
- SDHC (succinate dehydrogenase complex subunit C)
- SDHD (succinate dehydrogenase complex subunit D)
- TP53 (tumor protein p53)
- VHL (von Hippel-Lindau tumor suppressor)
- AIP (AHR interacting HSP90 co-chaperone)
- SDHAF2 (succinate dehydrogenase complex assembly factor 2)
- TMEM127 (transmembrane protein 127)
- CDC73 (cell division cycle 73)

Score below 0.1, mostly text-mined (7):
- CPE (carboxypeptidase E)
- CRHR1 (corticotropin releasing hormone receptor 1)
- GLP1R (glucagon like peptide 1 receptor)
- NOTCH1 (notch receptor 1)
- SOD2 (superoxide dismutase 2)
- ADIPOQ (adiponectin, C1Q and collagen domain containing)
- LINC02210-CRHR1 (LINC02210-CRHR1 readthrough)
